Organism: Homo sapiens
Source: Probes & Drugs

Targets (5):
- APLNR (apelin receptor): cellular pActivity 5.07
- S1PR1 (sphingosine-1-phosphate receptor 1): cellular pActivity 7.73
- S1PR5 (sphingosine-1-phosphate receptor 5): cellular pActivity 5.37
- GPR183 (G protein-coupled receptor 183): cellular pActivity 5.36
- ADRB2 (adrenoceptor beta 2): cellular pActivity 5.31

Compound: TC-G 1006
